Organism: Homo sapiens
Source: miEAA, miRTarBase mature

microRNAs (16):
hsa-miR-2116-3p hsa-miR-24-3p hsa-miR-3121-5p hsa-miR-3613-3p hsa-miR-4279 hsa-miR-4284 hsa-miR-4320 hsa-miR-433-5p hsa-miR-4668-5p hsa-miR-5004-3p hsa-miR-514a-5p hsa-miR-6089 hsa-miR-629-3p hsa-miR-6865-3p hsa-miR-6866-5p hsa-miR-7977

microRNA set: UHRF1BP1L
